Organism: Mus musculus (genes given as human orthologs)
Source: Harmonizome dataset Allen Brain Atlas Adult Mouse Brain Tissue Gene Expression Profiles
Set type: tissue
Association: gene-tissue associations by differential expression of gene across tissues
Measurement: gene expression by in situ hybridization

High expression (348):
PTH, CD2AP, PRMT9, TCHP, CCDC14, TRIM14, RBAK, HCCS, ADAM30, GMPPB, WDFY2, MAOA, MRPL34, CABLES2, GTF2B, PIDD1, TMEM151B, METTL16, ST8SIA1, CWF19L2, LONP1, FITM2, S100A13, GPX4, ITGB1BP2,
HNRNPH2, ELP5, SLC31A1, SLC36A1, KLHL9, KANSL3, ZDHHC3, HADHB, SLC10A6, AP5Z1, AK8, CBFB, SERF2, RBM3, DPYSL3, SIRT2, WDR59, TRADD, PLAA, KCTD8, TIMM10, RRAGB, LRIF1, EMX2, ELOVL5,
EXOC2, CHPF2, HSD17B12, ESRRG, SLC6A2, APOL2, RFTN2, ITSN1, MYO6, INKA1, CHCHD7, CYGB, EIF2S3, CKLF, VEGFC, LRRC10B, NECTIN4, PKD2, MYOM2, RNF34, HCFC1R1, PCOLCE2, ZFP62, JMJD6, TIMM8A,
CIAPIN1, SMAD7, DIP2A, MTA3, ZCCHC2, NOG, ZNF449, LOC101928991, ATP5PO, GNA14, TSPAN12, ZNF597, APOBEC2, MRPL16, AHCYL2, RCBTB1, HIGD1B, CCDC126, FUT9, ACSS2, NDUFB6, APOE, SAT1, PPP3CC, PREB,
TMEM135, LRFN4, PPA1, IKBIP, SALL4, DGLUCY, NR0B2, RNF19A, WLS, DNAJC12, HMGXB4, NUP37, IL6ST, S100A1, TBC1D9, NDRG1, HIBCH, NOP10, CCSER2, ESRRB, ATP11A, UFM1, ATP5MG, HIF1AN, KRTDAP,
CFAP263, SAP30L, INHBA, ACTA1, SPIRE2, SYT3, LRRC1, NDUFC1, ORAI3, F5, IFT88, SELENOP, AP4B1, KLK10, CPEB3, LARP4, RAP1GAP2, CENATAC, LRRC59, ANO10, POM121L2, ATP1A4, SLC39A7, DCAF15, SIAE,
STK24, RMP64, HAS1, ACP1, FGF18, CHGB, COPG1, NFAT5, SCAMP5, NOM1, LYPD4, WDTC1, CAD, ACADSB, ATOSB, HOXA5, TXN, FBXO40, GPR68, SESN2, CLIC3, PLA2G12A, TPT1, MAGEA10, MECR,
ADGRA3, TAF6L, RPS18, MUCL3, ATP6V1G3, EEA1, FRAT2, IRS2, SOSTDC1, EGFLAM, LAMTOR4, ZNF274, SLC71A1, TDP2, STARD9, TENT4A, AHCYL1, CROT, DDX49, PEAR1, ZNF212, CCND3, MOBP, TSC1, CGRRF1,
MYO1D, ALKBH6, MARK1, OVCH2, SKA2, SLC25A27, TRABD, RRN3, CLTB, PITRM1, NAT9, AP5S1, ALKBH5, HADHA, RND3, XAF1, NARS1, STK40, MUC5B, PABPC1L, WDR75, OGDHL, OGDH, ING3, C6orf47,
PHPT1, GBGT1, LIPF, KAZALD1, GIMAP1-GIMAP5, PTAFR, COX17, SMC1A, ARL1, SOWAHB, OIT3, POLR1E, NDUFB3, NAP1L4, BSG, FABP2, SMAD6, KIAA1614, DOK7, PACS2, PARPBP, ZBBX, NDUFA3, PPP2R2D, TTC23,
ABHD3, TDRP, MPC2, TSEN15, RPGRIP1L, PCK1, FKBP8, PLP1, GFER, ELOVL7, SOCS4, DELE1, NOP14, GOLIM4, SLC30A9, MARVELD3, FTO, MRS2, VAX2, PKLR, TULP1, LGALS2, SYNC, DDX51, PABIR1,
FAM78A, IPO8, ATAD2B, C8orf82, KIF2B, NECAP1, SYPL1, S100A8, COQ10A, ZMAT1, TAF1C, RHBDD3, GIP, RABEP1, KCNJ10, NMUR1, SMIM14, FOXP3, SCGB3A1, PRR15, B3GNT7, C8G, SLC24A5, NFASC, SLC37A4,
TMEM106A, EFS, CDX4, RAD23A, NAALAD2, AP4E1, ANXA5, INTS2, DBH, C6orf120, CTNNA1, KCNG4, MEN1, CCT8L2, MKKS, PDE6H, CFL2, NGDN, CSAD, FEZ2, NIPBL, EFCAB14, ITGB4, ACAT2, CSTF1,
MUS81, PRKAG1, DMC1, SDF2, COG7, TTC16, RPA2, EXOC3L1, THG1L, CA7, IL12RB2, TGFBRAP1, HSPBAP1, ZNF367, ZIK1, GEMIN7, ODF1, ZNF444, ACYP2, PDHA1, CPM, TRIM47, PCID2

Low expression (288):
TRPV1, CWC15, NT5E, MOS, OCIAD2, NME3, HPX, SSPN, CALHM5, PTPRT, BPIFB4, GFPT2, KEL, SFRP4, KCNA5, NXPH2, ADCY6, GASK1B, CLSPN, RAG1, ADAM20, THAP2, TNFSF13, EIF4ENIF1, RNF121,
CD163, MYOCD, LHFPL2, IFIT1B, CCND1, TNFAIP2, TGFB1I1, PLAC1, GNG12, RXFP3, PELI1, POU4F3, CLDN6, UBE2G2, APOA5, CD180, PCDHA5, LRRC45, ERCC8, LRTM1, LTF, PPEF2, SLC35A1, MSR1, MFSD2A,
POLD1, CD19, COL25A1, ABCB7, CCN4, PTX3, OR10J5, SGIP1, PTPN7, P2RY12, IL34, SETD2, ACVR2B, MTBP, PYGM, SLTM, SLPI, FBLIM1, ANO2, FBXL7, DERA, GNAT2, CDRT4, NPY, ANXA13,
RNASE2, GGT1, CWH43, ITGA11, RFX1, CNGA4, C1S, UTP15, SNAI3, ZNF267, RNF111, RNF186, NR5A1, SLC7A7, CD3D, SURF6, GSTO2, FHL5, PRKAR2B, CHRNA5, MED7, ERP27, LMO1, NLRP2, GNB1L,
CD320, DYNC2H1, MYBPH, CHAC1, PRRC2B, VPS11, CSF3R, CLDN7, MCM3, ANKRD39, MBL2, ANKRD17, SEMA4D, FBXL6, ZNF384, EXOSC2, FABP4, BSPRY, PBK, NAA16, TPM3, LRRC25, NAB2, BTG3, CLRN3,
SLC44A3, PDE4B, RFC4, ADAM10, VKORC1, LYPD6, MYO3B, PRDM6, GPER1, TNFRSF19, PARD6B, NNMT, A4GALT, METTL21C, CHRM4, LIPK, NTF3, BET1, BCL11A, SPATA24, CYP21A2, BDNF, PCDHGA11, BNC1, CD300C,
HTR1A, SPAG5, SRMS, NOS3, FOXA1, PCDH18, CRIP1, CXCL2, SH3RF3, MPZL2, BPIFB3, PKN2, KCNJ2, SAA2-SAA4, CRYL1, FZD2, NPY1R, RAMP1, GAP43, TWF2, MIMS2, ETS2, MIXL1, ZNF579, C1D,
IL17B, ESPL1, PCDHA10, POGLUT2, ASB15, UBQLN2, RNF183, GABRA4, RSPO2, ASXL3, CDH11, VDR, XRCC2, CXCL13, UBE2K, PCDHA11, TLR9, ZNF667, OBP2B, NCK2, IL22RA1, KAT7, BCL11B, NCOR1, CNN1,
SH3YL1, RNF2, TSGA13, SECTM1, IGDCC3, MANSC1, LYZL4, OR8H1, XRCC4, ARF3, TENM4, TMC1, EFNA2, CNTNAP3, SRD5A1, CCDC15, PLEKHM3, CD300LD, PPP1R3B, ARL6, PRPH2, TRAK2, TRPM1, SMAD5, MID1,
PNOC, SLC66A1, CCSAP, PTH2R, VSIG10L, FCER2, CNTN4, C3AR1, MIOS, RNF167, CRABP1, AVPR1A, LDB2, KCNK2, FXYD5, CA3, UQCRQ, ARHGEF7, TFAP2D, OR2T1, ZNF488, FGF4, PSAPL1, CD80, VSIG2,
PDE3B, BMP4, FRAS1, OR13J1, TRPC4, GTF2A2, KREMEN1, CD46, KCNJ6, BOLL, DNASE1L2, VIP, GALNT14, AGMO, LRRC40, LTK, IL1RAPL1, ARMC12, WDR72, COMMD3-BMI1, SAMD11, EPHA7, CCNJ, DMBT1, VANGL2,
CCL28, CCN3, PCDHA1, PRPF3, GPATCH8, NR4A1, UPF3B, WBP2NL, RDH10, CBY1, XIRP1, UTP4, CHST9

Gene list: r1 part of vestibular sensory column
